Gene list: calcinosis; coronary artery disease
Species: Homo sapiens
Database: Harmonizome dataset GAD Gene-Disease Associations
Description: disease cluster belonging to disease group unknown (Genetic Association Database)
Set type: disease
Association: gene-disease associations curated from genetic association studies
Measurement: genetic association by data aggregation from genome-wide association and other genetic association studies

Genes (7):
CYP27B1, AGT, GC, CYP24A1, VDR, APOB, ACE
